Organism: Mus musculus
Source: PathWhiz, Enrichment Map gene sets
Note: members projected from human orthologs

Genes (12):
Aldob, Bpgm, Eno1b, G6pc1, Galm, Gpi1, Pfkm, Pgam1, Pgam2, Pkm, Slc2a2, Tpi1

Pathway: Glycolysis
Identifier: PW088241
